GO term: medium-chain fatty acid-CoA ligase activity
Species: Xenopus laevis
Database: Gene Ontology annotations
Description: Catalysis of the reaction: a medium-chain fatty acid + ATP + CoA = a medium-chain fatty acyl-CoA + AMP + diphosphate. A medium-chain fatty acid has an aliphatic tail containing 6 to 12 carbons.
Identifier: GO:0031956
Synonyms: medium-chain fatty-acid-CoA ligase activity; medium-chain-fatty-acid-CoA ligase activity
Parent terms: is a fatty acid-CoA ligase activity
Aspect: molecular function
Evidence codes: IEA electronic annotation

Genes annotated directly (3):
- acsm3.L (acyl-CoA synthetase medium chain family member 3 L homeolog): enables, IEA
- acsf2.L (acyl-CoA synthetase family member 2 L homeolog): enables, IEA
- acsf2.S (acyl-CoA synthetase family member 2 S homeolog): enables, IEA
